Organism: Homo sapiens
Source: MSigDB 2026.2.Hs, GO biological process

Members (57):
- ABCC1 (ATP binding cassette subfamily C member 1 (ABCC1 blood group))
- ABCC5 (ATP binding cassette subfamily C member 5)
- ABCD4 (ATP binding cassette subfamily D member 4)
- ABCG2 (ATP binding cassette subfamily G member 2 (JR blood group))
- AFM (afamin)
- AMN (amnion associated transmembrane protein)
- APOA1 (apolipoprotein A1)
- CBLIF (cobalamin binding intrinsic factor)
- CD320 (CD320 molecule)
- CUBN (cubilin)
- FOLR1 (folate receptor alpha)
- FOLR2 (folate receptor beta)
- FOLR3 (folate receptor gamma)
- GC (GC vitamin D binding protein)
- LMBRD1 (LMBR1 domain containing 1)
- LRP2 (LDL receptor related protein 2)
- NPC1L1 (NPC1 like intracellular cholesterol transporter 1)
- RTBDN (retbindin)
- SCARB1 (scavenger receptor class B member 1)
- SLC19A1 (solute carrier family 19 member 1)
- SLC19A2 (solute carrier family 19 member 2)
- SLC19A3 (solute carrier family 19 member 3)
- SLC19A4P (solute carrier family 19 member 4, pseudogene)
- SLC22A1 (solute carrier family 22 member 1)
- SLC22A14 (solute carrier family 22 member 14)
- SLC22A2 (solute carrier family 22 member 2)
- SLC23A1 (solute carrier family 23 member 1)
- SLC23A2 (solute carrier family 23 member 2)
- SLC25A19 (solute carrier family 25 member 19)
- SLC25A32 (solute carrier family 25 member 32)
- SLC27A1 (solute carrier family 27 member 1)
- SLC2A1 (solute carrier family 2 member 1)
- SLC2A10 (solute carrier family 2 member 10)
- SLC2A11 (solute carrier family 2 member 11)
- SLC2A14 (solute carrier family 2 member 14)
- SLC2A2 (solute carrier family 2 member 2)
- SLC2A3 (solute carrier family 2 member 3)
- SLC2A4 (solute carrier family 2 member 4)
- SLC2A5 (solute carrier family 2 member 5)
- SLC2A6 (solute carrier family 2 member 6)
- SLC2A7 (solute carrier family 2 member 7)
- SLC2A8 (solute carrier family 2 member 8)
- SLC2A9 (solute carrier family 2 member 9)
- SLC35F3 (solute carrier family 35 member F3)
- SLC44A4 (solute carrier family 44 member 4)
- SLC46A1 (solute carrier family 46 member 1)
- SLC47A1 (solute carrier family 47 member 1)
- SLC49A4 (solute carrier family 49 member 4)
- SLC52A1 (solute carrier family 52 member 1)
- SLC52A2 (solute carrier family 52 member 2)
- SLC52A3 (solute carrier family 52 member 3)
- SLC5A6 (solute carrier family 5 member 6)
- SLCO5A1 (solute carrier organic anion transporter family member 5A1)
- TCN1 (transcobalamin 1)
- TCN2 (transcobalamin 2)
- TMEM237 (transmembrane protein 237)
- TTPA (alpha tocopherol transfer protein)

Gene set: GOBP_VITAMIN_TRANSPORT
vitamin transport
Exact source: GO:0051180
